# KDM5A (part 3 of 4)

Organism: Homo sapiens
Source: Harmonizome dataset ENCODE Transcription Factor Targets
Set type: transcription factor
Association: target gene-transcription factor associations by binding of transcription factor near transcription start site of gene
Measurement: transcription factor DNA-binding by ChIP-seq

lysine (K)-specific demethylase 5A. This gene encodes a member of the Jumonji, AT-rich interactive domain 1 (JARID1) histone demethylase protein family. The encoded protein plays a role in gene regulation through the histone code by specifically demethylating lysine 4 of histone H3. The encoded protein interacts with many other proteins, including retinoblastoma protein, and is implicated in the transcriptional regulation of Hox genes and cytokines. This gene may play a role in tumor progression. [provided by RefSeq, Aug 2013] (NCBI Entrez Gene Database, 5927)

Genes, continued:
NDUFA9, CCDC63, ENO4, JMJD6, CAPN10, FGD2, RFPL1S, ASCC3, MIR519C, ATF1, LSM14B, DRC12, BMS1, ERP29, FTX, KCNIP1, CETN3, NT5C2, IRF2BP1, KRTAP9-3, MIR208B, KDM4A, NACA, POGZ, OR2G2,
FAM20C, MIR4785, INO80, LBX2, SLC5A4, PPP1CB, CNOT4, ACTR1A, NR2C2AP, ADM5, PNLDC1, OR5P3, GAST, HDAC8, RNF8, PNMA8B, CYP1A1, C18orf32, ALG1L2, ACSBG1, E2F5, HUS1B, MIR3926-1, KSR1, DCTN6,
ELK1, EXD3, CTPS2, LOC100128176, OLFM1, POLR3H, KLHDC8A, LMTK1, PDE9A, TASOR, PRPSAP2, LTN1, PUM3, OR10Z1, EXOC3L2, MIR4730, MIR1244-3, ASH2L, OR51L1, CCL8, MATR3, NSMCE1, LALBA, PET117, AZI2,
PDE6C, DLX2, MSMB, GALNT3, SNORD109A, DDX24, CYFIP2, MKRN2, HCG11, CTSL, RPL35A, DEMA1, MTMR1, CNPY3, ERGIC2, MAP4K3, TAFA3, PI4K2A, NCOA1, ALG10B, GDE1, MCRIP1, B3GALT5-AS1, OR4Q3, CLASP1,
KCNK1, SNORA77, CHRNB1, APH1B, ADCK1, LCP1, RELL2, HSD17B1, ADCY10, MRPL37, CDC14A, PSPC1, SERTAD1, DMRT2, MS4A6E, BYSL, ELL3, SNORD114-11, SELENBP1, NT5C1B, FPGT, KRT8P41, H4C12, SETX, RSPH6A,
FAAH, CFAP91, SPACA9, MDK, ANG, NAT10, KBTBD6, GABRA3, IRX5, KREMEN2, PAN2, EIF2S2, MAMDC4, PDCD7, CISH, TLCD3B, MIR218-2, LTBP3, NUP98, ANKRD27, METTL24, ABRAXAS2, G2E3, SPMIP5, GRIK2,
SLC4A9, CNOT1, C18orf54, SETD6, CREB5, CHP2, FECH, PRM2, SNORD114-9, PRELP, OR1L8, SAT2, GRM7, MAF, MIR711, ACAD11, SFMBT2, GGCT, C4orf51, KATNB1, NAT14, CD320, GREM1, OR1L3, CACNB1,
CERK, DDB1, ALDH2, BTBD10, PNPLA1, LOC257396, ERICH1, MIR4668, PELI1, LOC100505658, LCP2, SNRK, CISD1, ADGRD1, LINC01618, MRPL40, MUL1, ALOX5AP, LRRK1, CALHM2, ARHGEF15, DCUN1D4, JUN, GAB1, SHARPIN,
LMX1B, GDPGP1, NFU1, IRGC, ATG4B, BLOC1S4, NCDN, CPM, RARRES2, RRS1, RAF1, ANKRD10, MB21D2, RBM5-AS1, PLCB4, CRHR2, BSG, NFKBIL1, CDC123, SLC2A11, HPF1, MESD, PEX13, AIRIM, SIGLEC17P,
GCLM, PGGT1B, METTL18, MAG, HINT2, RCCD1, EVL, MIR876, MED23, KRABD3, C2orf76, ADRA1D, SLITRK5, RNPS1, GPR171, DNAAF5, FGF14, FHOD3, ALDH1A2, PFDN2, MAP3K5, RNF138, ARIH2, FUT2, GLB1L3,
SFXN2, CDCA8, MIR632, ATP5MJ, RAD17, CRX, IQCK, ABI1, SLC25A46, NOM1, ECH1, PACSIN1, LRRC74A, ORC1, EPHX3, ARMC12, MIR4725, PASK, KRT5, DMRTA1, ANKRD11, NEMF, PGBD2, ASB7, MIR134,
GTPBP4, SHISA3, ATP5PD, ARK2C, CCT6B, CFAP36, BAG2, SCARA5, CEP126, DHX37, CTU1, RSBN1, CDC37L1, EGR1, DENND4A, INVS, LOC647323, PDXP, SPMIP6, APMAP, NEBL, DHRS7B, ANAPC15, GIMAP7, KCNA3,
APTX, KRT38, NFYA, ING2, FAM78B, MMRN1, LCORL, RABEP2, MIR153-1, HIF1A-AS2, SLC27A2, FUCA1, SAXO6, NOL3, CCL26, SNCAIP, MED1, LRRC47, MIR668, EFCAB10, FARP2, AP4S1, CLVS1, SGTB, INSR,
FZD1, AKAP17A, MIR367, DGKK, SLC39A8, ANXA2P1, AP1S2, CEP104, CLDN5, PSME3IP1, FANCD2, CORT, GAPDH, SLC2A1, CDK1, ESR2, METTL2B, MIR501, LINC00323, NODAL, RAG2, HGSNAT, MTO1, LARP6, ANKRD17,
ECM2, MCF2L2, OR7G3, NIT1, SOFU1, CYB5R3, PSMC3, DIP2B, CMBL, SMIM20, MCHR2, OS9, LOC100129361, SERTAD3, CCDC17, PDYN, CTTNBP2NL, DGCR11, CCDC124, AURKB, CATSPERD, PAG1, SNORA56, MIR4676, SLBP,
CXCL16, MFSD8, DNAJC2, IDH2, LOC338963, RGCC, GPN3, PTCD2, KIF5C, CWC25, MIR519D, ISCU, MYH8, KRTAP20-3, MRPL4, FBXO36, PRPF8, LOC100506071, EIF2AK3, ALX4, JAM3, MIR1226, SLC61A1, MARCHF6, SEMA6A,
MIR4646, INKA2, HYKK, HSPBP1, NPTN, SLIT2, CCDC85B, AASDH, MIR1295A, GPRIN3, OR9G1, PPP1R3E, PWWP2A, KLHL7, POLR1E, SLC25A32, SIGLEC9, SEZ6L, LINC01599, FRAT1, OR6C3, SPEM2, MXD1, ABCF3, HPVC1,
KLC2, MIR4417, COPS6, SELENOI, ADRA1A, EEF1G, FAM167B, BHLHE41, CHKA, MRPS15, RAVER1, CLEC4M, PRPS1, CXCL8, LOC100132356, PEX26, CEP192, GBA1, NDST1, CHI3L1, HP, SNORD15A, RNASE2, PRDM5, FAM120C,
CCDC169-SOHLH2, PADI6, MYNN, NELL1, GAR1, DHODH, JMJD1C, PIK3CB, NEU3, BRD7, KIAA1191, NCAN, DNAJC25, DYNC1I1, SERINC2, ARHGEF26-AS1, SEM1, HAX1, CYGB, MEIS1, CBFB, AGPAT4, CDCA4, ADAR, NUDT1,
POP1, FAM120A, MIR605, NECAP2, GPATCH4, MYBPHL, PSTPIP2, BMP2K, PGLYRP3, KCNK13, CLDN12, SIL1, CPEB4, RPS2, HNRNPA2B1, MIR4256, S1PR1, MIR4470, C11orf40, GNAQ, OR52B2, CYB5R2, MIR939, PMEL, DLGAP1,
RGS16, RIMBP2, NTPCR, CCN2, MRPL21, BIRC8, GRK5, CHMP5, SCAMP5, AP4E1, LENG1, ECSCR, SETD5, SMIM11, MSI2, MIR641, SNORD1C, RIC8B, SDF2, KLHL11, FILIP1, CHUK, SLC25A48, C15orf62, PDP1,
MIR183, LOC339666, CCDC73, CRYBB2, LOC100130950, AMMECR1, LRRC56, DFFA, IL23A, CIZ1, SELENOT, MREG, LARP4, HSPB6, C1orf94, PDCD10, B3GAT3, POC1B-GALNT4, IP6K3, PLA2G15, POLR2J4, ATP9B, HTT, TMEM272, H2AC1,
AGO1, DDX39A, C3orf70, CHD3, SNORD57, IGFBP4, DNAI1, PHF6, DCC, DDI1, LOC283194, LOC100129345, HTRA2, KRTAP2-1, LINC01630, MIR4768, CD74, SNORD83A, NUP160, FUBP1, LOC644936, PMEPA1, GID4, KCNC1, MIR600HG,
PAPSS2, ATP10D, ASGR1, MIR3130-2, CD44, N4BP2, MIR4482, SNORD24, CCDC112, SACS, RFXAP, MIR4657, LDLRAD1, COA8, PPFIA1, GRB7, AMIGO1, PART1, SLC25A10, KLK12, SNORD115-28, NPR3, BRK1, NPL, CACNA2D4,
SNORD116-28, EGOT, LYG1, CPEB3, C20orf203, ANGPTL7, POGLUT2, RAB3D, SEPTIN4, RPL8, PRDM13, C9orf85, C1R, PIK3C2A, NOPCHAP1, RPL37A, ITLN1, PLD4, CD1E, NSUN3, HAGHL, PCBP3, CERCAM, ADH1A, FAM9C,
ARID3C, METTL23, EMC3, ARHGEF3, SLC2A9, FOXN2, LCE6A, ELAC2, DCTPP1, MST1R, ICOSLG, S100A4, C15orf61, ARL6IP1, KLHL28, CCDC40, DIDO1, MDS2, PTCHD4, ENPP6, DLX3, AKT1, PSTK, LIMD1, LTK,
GTPBP10, SLC35B4, CNIH1, HLA-L, RAMAC, NGF, DOC2B, RACGAP1P1, RNF19B, ELF3, CD164, BTAF1, MMUT, A1BG-AS1, DAPK2, SCARNA13, SECTM1, CD55, MIR106B, FAM238C, DHRS4, ACSM3, MFNG, CNR2, CUZD1,
ELMO1, MPV17, PITRM1, PCARE, PRKAG1, CEP15, ATAD3B, RYR2, PIP, MTHFSD, HCFC1, NLE1, ADAMTS3, ALG11, DBIL5P, PEX7, SMIM5, OIT3, SETD1A, ATPSCKMT, BRAF, CA11, CTSV, FAM13A, BAIAP3,
PCNX1, SCRN3, RWDD1, LOC100130987, H3C4, RBM12, MIR4526, PDXDC2P-NPIPB14P, KHK, MTIF2, MIR340, FAM221B, NBPF15, PPP1R14C, OR2W5, CYP4F22, LOC100130264, SLC33A2, MIR4471, GALNT10, GADD45GIP1, RAD51L3-RFFL, ATP5MGL, NUDCD1, GHRH,
MIR1-2, MATN1, NMUR1, SLC38A10, GAREM1, MTA1, RALBP1, ANKRD22, SENP5, CCT5, DBX2, AEBP2, RAB20, KLHL26, NOP2, LPP-AS2, PPIB, BDH2, CRAT, OTOL1, MIR380, MIR184, SNORD95, MRPL39, NDUFS5,
HEXA, MIR128-2, FOXP1, EML3, PRPF19, RPS10, C21orf58, PAQR9, SNORD139, MRPS9, SLC35A2, DEFB136, HES3, GLO1, NIN, RAB3GAP1, KHDC4, NXPE2, PARN, CWC27, QRICH1, IMMP1L, PDLIM5, DGKD, RMND1,
MIR3684, CFI, AP2S1, IRAK1BP1, FAM131C, GNRHR2, ELL, ANP32A-IT1, ERBB2, CHRM1, MIR659, PLCL1, PRPH2, PYDC2, LYZL6, HMGA1P7, DUSP4, DGCR6L, SMCO2, PCDHGC5, ACP1, BRMS1, SGK1, METAP1, HTR1E,
MAGEC3, ACTR3, HNRNPA0, CELA2A, NAA60, KLHDC4, MIR4651, MBIP, MND1, LIPA, PLS3, GALC, PLEKHG4, CWF19L2, KCNJ6, LINC00029, BLK, MIR3147, BPESC1, RPS26, GPC5, SDAD1, IGBP1, HEXB, SNORA21,
MROH9, C12orf57, OPRM1, LCN2, FEZ1, LOC441601, DUXA, LINC00520, NCR1, GABRE, F10, AMPD2, RAB4B-EGLN2, RHOA, PPIL3, KRTAP25-1, NPY4R, ABAT, HSF1, MTMR9, HYAL3, IER3, NCOA4, DEFB116, CCL19,
DBP, CBFA2T2, MIR337, EBF2, PARPBP, METAP2, C9orf50, MSANTD3, EEF1AKMT2, MARVELD2, LOC643923, FANCB, HR, BLOC1S6, SEPTIN2, GALNT1, EIF2B4, KRTAP12-1, MIR425, IFT122, HSPA2, ARSK, LOC100270746, BAGE, CTDSPL,
CCDC160, RAD54B, NEURL4, IFT140, NSUN6, B4GALT6, CARHSP1, IDI2-AS1, PSMB3, ADGRE3, SEMA7A, KMT2C, EXOC3-AS1, CD300LF, DERL2, PKM, GRPEL1, GRXCR1, TOGARAM1, LACTB2, LENG9, PAM, KIAA0930, DAP3, BPNT2,
BET1L, ASB3, AP1M1, GPATCH11, RPS27A, POC1B, PTPN14, LOC339807, SGSM1, ATL1, BNIP2, HDGFL2, FGF19, CYP46A1, RASL10A, SNORD115-10, SETD2, DNAJC24, EFEMP2, CLTC, SNORA33, PRAM1, ERP44, MTHFR, MIR601,
MIR655, KCNT2, ISYNA1, FAM149A, H2BC1, BRCC3, MYO1G, CREBRF, NPS, MAT2A, SNORA26, DPM3, MIR518A2, LRRC28, LOC100128164, OR10A3, ORMDL1, ENKUR, PHYHD1, SNAPC3, MIR3690, PEX5, AKIRIN2, MIR127, GMEB1,
BTBD7, CTTNBP2, RNF183, DNMT3A, SAMD3, CALML5, CLDN4, SLC1A6, REEP1, NPHP3-ACAD11, SFRP5, MYO1E, SNORD35B, PBK, AAMDC, ABRACL, ETS1, EID2B, CNEP1R1, NDUFA6, DNAJB9, CDC7, MAIP1, RTTN, DYNLL1,
SF3B6, NISCH, DNAJC17, NFE2, IL19, SNORD79, MRPL30, RASD1, SH2D5, SCFD1, PAK2, C1S, SIK3, ADA, FAM90A1, CPOX, MRPL15, CALM3, NRAD1, RRP36, MS4A13, OR6K6, ASCC1, FZD5, MSRB3,
FBXO41, EFTUD2, CROT, GABPB1, PARP6, TAMALIN, ANKRD44, APIP, EBAG9, CCNA1, BCL2L2, LINC00479, LGALS17A, DNAL1, CD7, EPB41L4A, ETNK1, CFDP1, HBBP1, LOC652276, CAMK2N2, TMEM250, PLSCR5, NUP88, CHST7,
KRTAP19-4, MYBBP1A, HSPA5, LSR, ARHGEF17, MIR129-1, SLC12A9, FBXW11, GNB3, MAPDA, HPCA, BCL2L15, COPRS, DCP1B, FBXO40, COA4, INSYN1, PPBP, FGF6, HNRNPL, DDX17, ABCA11P, FGFR4, FAM163B, APOC4-APOC2,
NR5A2, MIR3663, ARMC7, NDUFV2, PAFAH2, NSFL1C, INSC, RMP64, DELE1, SAE1, MYOM1, HBQ1, OGA, MRTFA, E2F3, BRIP1, BLZF1, SLCO4C1, MINDY2, SH3YL1, LARS1, CALY, RAP1A, MS4A8, CCNJL,
OSTF1, PAPPA, REXO6P, MAPT, RPL14, KHNYN, HSPA4, RECQL, CCDC102B, GORAB, MIR1185-2, NUBP1, SACM1L, FGF7, CFAP276, MCM2, FAM218A, H3C8, SETD4, RBP1, INPP5F, MYPN, LINC00410, CHM, MSX2,
LOC100507564, MORC4, NXPE1, BCAP29, INTS7, MED4, ACER2, PMPCB, CDADC1, RHOF, P2RX5, RTL1, INSIG1, PRR34, HMCN1, RPL17-C18orf32, SLC35A4, NARF, NDUFS7, LOC728752, DOK3, KIF3A, CDK8, MDM4, MIR1915HG,
IRF3, LOC729970, RBM28, H2AC17, ARL11, BNIP3L, ATOH7, CYSRT1, MRC2, RGS14, IGDCC4, INTS12, GLYCAM1, EIF2A, CTLA4, RASGRP2, POLR3F, PCDH10, PRRX1, ITGA2, KCNQ5, CD69, MYOF, CA13, PSD,
CKS2, NDUFB11, POU2F2, MIR3939, CYP7A1, MIR4309, MRPS21, H2AZ1, MIR4533, GLUD1, GOLM2, FOXI1, CPT1C, CLEC4D, ROBO1, NRTN, DSCAM-AS1, CROCC, PMS2, SEMA3A, LGR4, OR8D4, EDEM2, CASC3, MAPK7,
METTL21A, CLUL1, LOC286177, H2BC20P, SLC20A2, POMT1, SCGB3A1, PRRT2, RECQL4, FBXO10, DPP9, MRPS2, IQCE, KCNG3, IMPG1, ARHGEF16, COA7, SNHG14, ADO, ACVR1, RGS5, SNORD116-10, CHL1, LCLAT1, PGLS,
SIN3B, APOC4, PPP1R36, CRKL, ASPSCR1, LRRN1, GSE1, RC3H2, MRPL48, MIR4484, SCAP, CDC73, H2BC7, SEMA4G, OTUB1, EGLN2, RGL2, MORF4L1, CDK11B, PEMT, ENO3, R3HCC1L, APOD, FST, CYMP,
MRI1, SEC31A, LINC01547, MUSK, PHF12, ARPC4-TTLL3, FOXB1, MOB4, CIAO1, PMAIP1, ATP5F1D, CLN6, KLHL3, RANGRF, ITPR3, MCM8, MEST, NELFA, MIR4633, LOC100131496, ARL3, DCBLD2, MRPL1, LGI3, C16orf82,
H2AC8, SLC22A3, CERS6, SLC30A2, LINC00161, AASDHPPT, GRID2, SLC6A6, C15orf40, PABIR1, NMS, LOC148696, NIPAL1, BTF3L4, RASSF3, ATOSA, ESF1, ANKRA2, GOPC, SLC35B3, ZNF875, GTF2F2, NHERF4, ADSL, RAB35,
GRIN1, RNF181, ESS2, FRYL, PAN3-AS1, CFAP119, LOC100129046, LINC00526, EXOC3L4, DUS2, DROSHA, OVCH1, LAMA5, IGDCC3, CPA1, CFAP141, CD40LG, JTB, MIEF1, PLIN1, MARCO, GCKR, AHCYL2, PAPOLG, APOL5,
EXOSC3, EI24, OR10A7, MIR4790, FFAR1, SNRPB, CLK4, MTHFD2, GPRC5A, SLC10A7, MIR758, AKAP14, GIMAP4, CYREN, GRN, NDUFAF3, LHX2, SNORD44, APBB2, NRDC, SCIN, PRSS1, COPS8, BDNF, SCAF8,
SNAPC2, MIPOL1, DMAP1, ERAL1, MTSS1, CNIH3, FETUB, ACADSB, RNF103, PTOV1, MIR4434, KRTAP16-1, RASL11A, FGA, FOXA2, NXT2, MIR4684, PLEKHA7, LENG8, RANBP10, HOXB1, ENOSF1, PRKRA, PP12613, CHRNA9,
SLC22A20P, CPO, ARHGAP17, PPP4R3B, ARSD, PISD, GSR, OR7G2, MIR1266, CDK6, LETMD1, CARS2, PRSS33, CDA, MAGI2, PCDHB14, SAV1, HDHD2, SCAF4, GANAB, GPHRB, NCOA6, LRRC1, ATP6V1C2, KLHDC2,
NDUFA11, LOC256880, PRDX2, EPYC, GTF3C2, SHB, FTSJ1, RAE1, PDS5B, DNMT3B, SNORD116-11, MIR4488, FBH1, PDIA3, AARS1, SHROOM1, NOL4L, MTFR2, C2orf69, PTPRA, NOA1, FBXO15, GHRL, MIR379, MRPL22,
MRPL50, OR7C1, CLEC16A, MIR130A, CTNND1, AKR1A1, CERKL, HSPB8, GPR108, OR2A2, CPTP, HOXD10, RSPH9, HSP90AA6P, FGF5, FLJ42351, CPA5, PRDX3, HMGXB3, MIB1, MIR4749, LOC100506804, HPS1, BIRC5, GNG10,
CLDN10, CBLN3, P4HA3, ODR4, HNRNPA1P10, ARR3, HMBS, FIRRM, C6orf120, CSNK1E, CSTPP1, GRK6, KCTD21, ARMC1, OTOF, LINC03042, BLTP2, SLMAP, PGAM1, INO80B-WBP1, BORCS8, DNAJB12, MIR1206, SNTN, LINC02875,
OR4D10, PINK1, PLPPR2, C6orf89, KISS1, AKAP5, SBSPON, SHISA5, MYO9B, CPEB1, ANGEL2, KLKB1, MIR1470, RIT2, COPS3, SFRP4, CCDC42, RRN3, SNORA27, COP1, CD300LG, LYRM7, CTR9, FBLIM1, PLK2,
LINC00469, MARCHF5, LOC644961, MMP21, CYSLTR1, CRB1, STMP1, SNTB1, RFFL, DENND5B, LRRC27, RARS1, HEMGN, MT1G, IMMT, NRIP2, C3orf62, DARS1, PKIB, FITM1, MAPKAP1, SNORA74A, LOC100630918, PON3, ARMC8,
SH3GL3, CYTL1, FXYD6, CHRM2, CBX8, NPAT, BABAM1, SLC39A9, AHSG, LEKR1, SLC25A1, KGD4, MIRLET7F1, SLC16A8, ENOX2, AP1B1, EHD4, IMPA1, NOL7, AK3, IL17REL, REPIN1, MAGT1, HEATR1, LPAR6,
AHI1-DT, OGFOD1, RNU5F-1, C22orf46P, ABHD4, LOC113230, SNORD116-7, NOL12, MIR3197, S1PR5, HEMK2, CDK2AP1, RIC8A, HSPB2, LOC284837, SNORD45A, GRINA, EEF1E1, S100A7P3, SELE, ATAD3A, ANKRD33, FCHSD2, KRTAP19-6, CFAP298,
SDHD, MYH4, CNP, SEC16B, CXCL3, MIR384, H2BC5, GSTM2P1, CFAP53, MIR4281, MICOS10, PIH1D1, PCBD2, RBMX, HOATZ, RNF43, GBA1LP, ADGRF3, HMGN2, KTI12, RPS6KA6, MIIP, SNORA36C, NUP54, OPA1,
AGPAT4-IT1, BPIFA2, CRACR2B, COMMD1, CNIH4, CSF2RA, KIAA0319, DIMT1, CDCA5, SHANK3, ARHGEF1, MUC17, LAMP1, LOC100130705, MRPL53, CLSTN2, CTIF, MIR26A2, C8G, PUS1, FBN3, DMRTA2, C8orf74, LRIG1, KHDRBS1,
MIR193B, RHBDL2, R3HDM1, MIR3975, JAKMIP1, ADAMTS8, CARD16, NCAM2, DCTN2, FGF8, ENOPH1, CCDC137, HTR5A, HNRNPC, CPN1, DNAJC1, KRR1, B3GALT4, RNF111, COCH, ELF1, HOXC11, RADX, WDR97, SMIM10L2A,
IL17RC, NUDT5, CDKN1C, MIR1182, CDK10, KRI1, EID1, ARF6, EIF5, NGLY1, CARD18, PF4, CLTB, ARL8B, CCNH, KRT2, HECTD2, C19orf18, ALKBH5, C3orf52, PON1, SNAP47, HOXB5, ABCA10, MIR1246,
LOC100506497, ERGIC3, PTENP1, NBEA, POM121L2, HOXA3, PTPN21, KCTD7, NXPE4, AZIN2, ALDOC, TSLIG2, APOA2, PITHD1, APCDD1L, KRT85, MAGED2, CLIC2, LOC100133286, LAMTOR3, POLR2K, SNORD83B, CDKN3, LSM7, MIR484,
HDAC1, LINC00309, SLC45A2, FAM157A, LOC645513, POLK, LOC100506746, LRRC14, CNOT2, PCSK2, CDC25C, ASNSD1, SLC35B2, DUS1L, MNS1, SNORA78, IPMK, OR1L4, DTNB, BAG5, PAK6-AS1, PLCL2, COXFA4L2, SND1, CHRNA5,
PDHX, ATP8A1, CFAP206, EVC2, EWSAT1, MAGEE2, C12orf56, CIMAP1A, NAALAD2, INMT-MINDY4, GATD3, B4GALT5, GP1BA, SEMA4F, SLC25A51, CCDC18, LGALSL, PCYOX1L, NPLOC4, GLB1L, LOC100270804, MIR296, PCDHB1, NLRP10, RLF,
DDX28, CHRM4, MOCS1, KCNC4, AHNAK, C19orf33, CIB2, MIR105-1, CSMD1, ENTREP3, IZUMO1, HDHD5, ASPNAT, FBXL2, MIR410, PFN3, GTF2E1, GRHL3, HOXB7, SNORD49B, CEP76, DDIT3, FAM219A, OR10V1, FAM194C,
MIR3652, EIF4G2, MIR3529, CDK18, DCP2, KNSTRN, LANCL2, POP5, AQP1, CHURC1-FNTB, ASXL2, MIA-RAB4B, CPSF4, MIR4491, EIF3G, MIR4439, FRRS1, LAMA2, RIOK3, PLEKHA1, NFX1, H2AC25, FUT2BP, MIR1827, SCLY,
HS3ST5, FASTKD3, SHISA8, BCL10, PHC1, SNORD15B, CFAP96, LTA4H, SLC25A15, KLF17, DNAJC9, NUP133, SLC7A10, DPF3, MEGF8, KRT73, LOC100505776, CHIC1, ETNK2, SAP25, MIR326, FBXO44, SMIM12, ENTR1, CARD8-AS1,
PALD1, DUOX2, SNX11, INTS4, FAM3D, MLC1, FOXO4, PPP1R17, MIR191, KIAA0040, MIR4473, ITFG1, PANK2, SLC30A1, SDCCAG8, ARPC2, METTL15, LTC4S, SLC2A10, LOC100506688, COL23A1, LCE3E, PCSK5, FCF1, PHOSPHO2,
RUVBL2, CNOT8, CXCL6, MIR4707, KCNIP4-IT1, MIR298, LINC01551, HNF1A-AS1, DNAJB8-AS1, WDCP, FAAP100, DEPTOR, DLEU2, MED14, AGTPBP1, GABRG1, GTF2A1L, M1AP, MAFB, DFFB, SVBP, RBM5, RRAGC, S100B, SLF1,
H2AC7, BMP6, CFAP77, RPS8, SNORD108, IQCB1, NCAPD3, SNORD25, GRIN3A, RAD23A, COX19, DDRGK1, MIR4461, GBE1, CDC42SE2, GEMIN7, SLCO6A1, KALRN, EIF4EBP2, POLE4, SLX4IP, HAO2, NUDCD3, C3, JPX,
PNN, NUDT6, DBN1, CST13P, SERPIND1, LGALS13, SLC6A2, FIBIN, GNG3, EIF6, KCNK17, KCNJ10, CD27, PCNT, IRX2-DT, H2AC11, HDDC3, KIF16B, GCSAML, C1orf87, SNORD116-1, RNF20, CHCHD3, LINC00200, MRGPRF,
NOP10, MIR1471, CRELD1, FEM1A, KBTBD7, PGBP, CASC2, MTCL1, PPIL4, SMG5, GNG5, PIERCE1, BTBD9, NDUFAF1, KDM2B, SNORD12, RAB17, RINL, BACE2, PRECSIT, RAB5A, KYAT3, KCNH8, COA1, ILF2,
DPH3, PRSS30P, C20orf141, SGSM2, LOC440173, LOC100507053, PLPP7, RABGGTB, CUEDC2, MIR4297, ACAA1, FCRL2, RNF5P1, MAGIX, FBXO30, CDX1, MIR504, NUDT16L1, AKAP8, ITM2B, KRTAP5-4, HDAC11, AMER1, EIF3M, MIR365A,
MIR663A, NACC1, GCNT2, ADAMTS10, DGKB, AGPAT5, ATP6AP1, RGS4, AVPR1A, PSMC6, SH3BGR, MIS12, P3H3, RNF34, CEP95, LYG2, CCR8, HIF1AN, MIR329-2, MSANTD2, CCAR2, EVA1C, L2HGDH, PCDHB9, CORO1C,
FAH, ELOVL1, MIR197, COQ3, AOC2, SF3B5, GULP1, RNF146, CCDC90B, LAMB2, HAUS2, CCKBR, FOLR2, FOXF2, PRO0611, NOP56, IBA57, ABCB6, RAB7A, DTX3L, HAND2, HBS1L, SNAP23, DERL3, DNAJC18,
PIK3CD-AS1, MIR205, MAD2L1BP, EQTN, ACOX1, SLC19A3, FADS2, NBEAL1, NT5M, GRSF1, SLCO2B1, SHOC2, LOC283693, FLG2, DAZAP1, SMTNL1, NTHL1, HSPH1, BMPER, PRKD1, FGF2, MGST1, POLE2, COL25A1, PRR5L,
GZMM, DUOXA2, VPS26C, CCDC171, IPO11, MIR92B, FHL3, GPC4, LBR, FDX1, SETDB2, POLD3, AOC4P, KCP, SLC75A1, MIR1207, MRPL10, ALOXE3, RPGRIP1L, LYPLA1, AKAP4, RGL3, REXO1, RFC5, SCTR,
DHRS11, RIMS1, PNISR, NPPA-AS1, ASPA, RECQL5, ELP3, NMNAT2, ACTR2, PCDHA13, ADGRL1, MVD, GBA2, CDC14B, RAB6A, LOC284395, MIR181A2HG, MISO1, ADAM22, HADH, CRY1, GARIN4, ATOX1, NCCRP1, AMT,
PUS3, SETD3, KLHL20, SCARF2, CRYBG2, FCRLA, CILK1, IFITM5, CNN3, CABP2, ADAD2, L1CAM, BEAN1, INTS3, MTERF2, MIR3680-1, SNORD49A, KLC1, FLJ21408, RPL10A, MAPK9, GFM1, CRYBB2P1, PPP2R2D, GSX1,
PSME4, SGCA, SLC35E1, KCTD9, KCNH2, IRF1, RNFT2, BSDC1, IRAK4, IDH1, HOXD1, SF3A1, PIR-FIGF, DLEC1, MMP8, ISG20L2, LOC284379, DNAH3, SERPINE2, SERPINA3, DNAJB5, CORO7, CPLX3, BAMBI, C19orf44,
SH3PXD2A, ILK, LEPR, NIPA2, ILF3, EPDR1, SBK1, OR8D2, DRD2, MLH1, CHST3, NRIP1, MOCS2, C1orf174, GNRH2, FBXL15, SNORD104, MRPS18C, MINDY4, PRDM4, LYSMD3, C10orf53, LAMC3, ICA1L, EMSY,
MAML2, RAB10, MYO18A, EFCAB13, DUS3L, ATP8B5P, BBS7, CSNK1D, IQCC, PPP1CA, ESYT2, POLR3B, JMJD4, NBAS, ATXN2L, ICAM3, MIR146A, IQCF2, SNORA71A, RPL36, C1orf56, SARDH, SLC39A13, SLC25A42, MIR320C2,
ADNP, HECTD4, LGALS8-AS1, CDH1, GMPPB, DDX20, NPC2, PGF, NALF1, MYOZ1, C15orf32, GMCL1, SEC22A, PPIP5K2, PRIM1, NUMA1, NME5, LRRC8E, PFKFB2, CTSF, ETAA1, CD2BP2, FEN1, RAB3C, RIOX1,
CD1D, GREB1, MIR4258, OR6C68, PGBD1, MLLT6, KIAA0753, BAZ2B, HHIPL2, IFFO2, CCDC197, NEIL2, LMF2, POLR2L, MIR148B, C6orf52, ABHD3, C21orf91, EHD2, CCDC66, DRC2, RPS6KA3, IYD, GLG1, GATAD2B,
OR2C3, NT5DC2, MIR548D1, FUT6, CALB2, RASGRF1, INHBE, DUSP19, HMGXB4, FMO1, CCNA2, ASAP1, SLC39A6, PACRGL, MEX3C, CPLX4, C5orf24, NECTIN3-AS1, PTGES2, RYK, CNFN, FOXRED2, C4orf36, LDHC, DHX29,
NIPSNAP1, SNORD100, MRTO4, PDCD2L, PFKL, PPIL1, HOXD9, CSTF2, ISLR2, PSMG4, CASP9, MIR3910-1, MAGI1, NGEF, MIR4731, DUSP14, DCD, SNORD114-10, PHF7, SLAMF8, PIPOX, OR10G2, KDM1A, OR6C65, DDX55,
KLHL18, ITLN2, SGPP1, DSG1, PPRC1, RASGEF1B, LOC100422737, ASMTL-AS1, BNIPL, PRKCSH, COL5A1, SNORA24, ORAI3, ERBIN, PRMT7, H2AC12, APBA2, KRTAP4-5, SEMA3F, MYADML, MIR4648, PHKB, RILPL2, CD1C, CCT7,
GPR52, KAT5, FERD3L, NUP50, ATF6, MYO9A, B3GNT7, CASP8, POLI, DBI, NDC80, SEC14L1, ANKS4B, OXTR, C20orf96, SLC38A7, HILPDA, LOC645949, GRIA2, AGBL5, CDHR2, CTSA, FOXP2, LOC100287944, CIMAP3,
FER1L6, HMX1, RAD23B, SENP1, MORN1, SNORA48, DNAH5, RAD51AP1, MAP3K4, EML2, PRUNE2, LOC100129935, PPP1R16A, SAR1B, POLD4, B4GALT7, VPS35L, RRP15, HS2ST1, GALR3, COQ5, C10orf105, PAMR1, FAM107A, HECTD1,
MAMSTR, MIR1237, ANKRD50, ARRB2, SNORA2C, IL10RA, SNORD116-15, SLC20A1, GNAT2, MRPS23, MRPL47, GPR148, LRRC73, LRRTM4, MPEG1, MALL, HP1BP3, RNF175, SLC25A21, RAC2, MIR129-2, LCA5L, EXOSC10, PPP4R4, MAPK6,
MIR30E, MIR3189, CERS2, SEC23B, PACSIN3, CSDC2, FAM53C, APEX1, IDH3G, GOLIM4, POLR2B, CAGE1, DUSP23, ATP5PB, LINC00852, MIR4291, KY, GPKOW, AIP, MSX1, DNAJC14, S100A2, GAS1, FDXR, SH2D7,
DAD1, LRPPRC, LOC285740, RTEL1, GABRA6, GAS5, ACD, IMPA2, MRPL45P2, GBF1, FAM13B, DTWD1, G3BP2, COQ6, MXI1, CPPED1, LAS1L, TIMCC, PITPNB, CDC40, MED16, LYPD1, PIGM, GNPNAT1, POP4,
LOC93432, JAKMIP2, MIR4253, SIGLEC5, GPR12, MIR523, SCCPDH, FUOM, CHST11, PKD1L2, EPO, IFNB1, EAF2, PSD2, AOPEP, RAB40C, RNF144B, PHF8, DNAJC11, KATNIP, MIR4320, SEPTIN1, MAN2A2, DICER1, GPR31,
RPL15, SEPTIN8, HOXA6, GSC, RSPRY1, CNPY1, ENTPD3, BROX, ACAA2, MIR3928, AKAP1, CTCF, EPS8, PPIL2, PPM1A, WASHC2C, MIR548AN, JCHAIN, PLA2R1, IL18, ODAD3, GRPEL2, PRMT2IP, CIPC, MINAR1,
MPL, JOSD1, HOPX, RAB5IF, APOBEC3D, SLC7A5P2, CLDN17, PTGFRN, CX3CL1, OSCP1, PIEZO2, PSMA6, GRIPAP1, EIF2D, ABRA, DUSP11, EDNRA, AMZ2P1, OPCML, CCDC106, PDZD11, NUFIP2, GPR174, SHCBP1, FGGY,
DACT3, C10orf67, UTP25, RTL8A, BCL7A, LTBP2, PRPSAP1, C1QL1, NDST2, SAMD5, RENBP, MGME1, PAK3, SLX4, IFT25, LOC100129055, PIM2, HS3ST1, LOC155060, NXPH2, SEC24B-AS1, COA5, LACC1, PNPLA2, ADGRA3,
HNRNPDL, NTN5, PEX3, OR56A4, APOOL, NME1, HAT1, ALPG, MPPED2, MIR4513, CSTB, NHSL2, HDAC3, CNGA4, LIMK2, B4GALT3, ANAPC11, MZF1, LIX1L, IFITM1, OR5K4, SNORA13, GREM2, AAMP, LOC285627,
EPB41L2, DGCR2, C1orf198, SNORA14B, GNAT3, MIR155, ATP13A2, IFT38, PLXNB2, FOXN4, GABBR2, IRF9, ARHGAP30, DCAF8, CCL24, AHCYL1, EOMES, C12orf42, GGN, MIR195, PLEKHO1, LIG1, ATF2, GAS2, FAM89B,
MIR181A2, KCNE3, NUDT15, LOC643441, IGF2BP2, ICAM4, FIS1, CAD, SH3GL1, LOC148709, PAX6, INTS11, NUP58, PSMC5, FCRL6, MIR4752, GLE1, SLC26A4, HOMEZ, ATXN1L, SLC12A6, LOC341056, ATP1A1, OBI1, DEDD,
ABCF2, POLR2I, LPL, INPP5J, OSGEPL1, SEPTIN7P2, CNTNAP1, SLC41A2, KLF4, AKAP11, LOC574538, FANCL, FAM135A, LINC02915, MIR29A, PITPNA, MAGOHB, PARP11, GALNT9, SIRT1, IFI16, LOC100130093, LOC730102, ARX, PIGS,
PYCR1, PPP6R2, CLEC12B, ITGAX, SNORD74, GUSBP5, RNF26, PHB1, RASGEF1C, NUDT16L2P, PJA2, MCL1, EARS2, SNORD65, RYR1, DCAF17, FAXDC2, MYO5B, C16orf86, ADAMTS14, SCYL3, MKKS, MIR570, PSAT1, ITGB1BP2,
SLC9C2, NUP93, DCXR, AGO3, EGLN3, G6PC3, PSMB8, HOXD13, RHOC, HTR1D, LYRM2, PCDHGA2, RIOK1, LOC286059, SNORA70F, GTF2F1, MIR4427, GALT, LOC644656, POLR3K, CCN3, PDZRN3, MED13, NDUFA10, LPGAT1,
CD248, DIS3, LIAT1, CEPT1, ATP5F1B, EIF4ENIF1, CARMN, CXCL2, CALCRL, CD99P1, AGAP2, CEBPG, PTBP3, KRT37, OR13J1, EIF5B, DSCR9, EMC2, MIR4670, CFAP161, GPBP1, IGFBP7, LRP1B, CDK5, NUP43,
KCNJ2, OR1J2, LOC100506844, CUL9, ERCC3, HKDC1, FAM53A, ANKRD49, MIR101-1, NNAT, IRAG1, SERINC1, POLD1, MIR4474, MAPKAPK3, MIR614, RGP1, PDE6G, MIR33B, MALAT1, PTPRO, EXOG, DIP2A, FREM1, RPL37,
NEK9, LRRC72, MYO19, ADPRS, MMGT1, SLC9A6, DSN1, WASHC5, CEP135, NXF1, MBLAC1, HEPACAM2, H1-7, MPC2, SNRNP200, SNORD86, SMDT1, PRMT1, MIR520A, PDE6D, CLLU1, PTPN5, CALR3, PRKAA1, SNORA19

Link: http://www.ncbi.nlm.nih.gov/gene/5927
